Kinase: WNK4 (WNK lysine deficient protein kinase 4)
Species: Homo sapiens
Database: KEA3, STRING.bind library
Content: physical partners from STRING

Interacting proteins (9):
CLDN4, ITSN1, KCNJ1, KLHL3, MAP3K15, NHERF2, SGK1, STK39, WNK3
